Gene set: ZBTB46-AS1
Species: Homo sapiens
Database: Enrichr library lncHUB lncRNA Co-Expression
Set type: genes whose expression correlates most with the named gene across public RNA-seq samples
Resource: https://amp.pharm.mssm.edu/lnchub/

Genes (100):
- FBRSL1 (fibrosin like 1)
- ZNF850 (zinc finger protein 850)
- ZNF335 (zinc finger protein 335)
- CCDC169-SOHLH2 (CCDC169-SOHLH2 readthrough)
- ZNF808 (zinc finger protein 808)
- CT45A1 (cancer/testis antigen family 45 member A1)
- MED12 (mediator complex subunit 12)
- CCNE1 (cyclin E1)
- RNF220 (ring finger protein 220)
- ESPL1 (extra spindle pole bodies like 1, separase)
- SPDYE2 (speedy/RINGO cell cycle regulator family member E2)
- PRR23E (PRR23 family member E)
- ZXDC (ZXD family zinc finger C)
- C19orf84 (chromosome 19 open reading frame 84)
- MAGEA3 (MAGE family member A3)
- XRCC2 (X-ray repair cross complementing 2)
- ZMYM3 (zinc finger MYM-type containing 3)
- TAF4 (TATA-box binding protein associated factor 4)
- EZHIP (EZH inhibitory protein)
- ARID3A (AT-rich interaction domain 3A)
- ATXN2L (ataxin 2 like)
- ARID1A (AT-rich interaction domain 1A)
- AGO1 (argonaute RISC component 1)
- ZNF207 (zinc finger protein 207)
- GNL3L (G protein nucleolar 3 like)
- SOHLH2 (spermatogenesis and oogenesis specific basic helix-loop-helix 2)
- BCORL1 (BCL6 corepressor like 1)
- OR8A1 (olfactory receptor family 8 subfamily A member 1)
- MSH5 (mutS homolog 5)
- ZNF142 (zinc finger protein 142)
- ZNF852 (zinc finger protein 852)
- MRPL47 (mitochondrial ribosomal protein L47)
- SSX4 (SSX family member 4)
- STIL (STIL centriolar assembly protein)
- SASS6 (SAS-6 centriolar assembly protein)
- ATAD5 (ATPase family AAA domain containing 5)
- HCFC1 (host cell factor C1)
- DIDO1 (death inducer-obliterator 1)
- ZNF257 (zinc finger protein 257)
- ZNF574 (zinc finger protein 574)
- SCML2 (Scm polycomb group protein like 2)
- MPL (MPL proto-oncogene, thrombopoietin receptor)
- ZNF878 (zinc finger protein 878)
- SLC60A2 (solute carrier family 60 member 2)
- SPDYE1 (speedy/RINGO cell cycle regulator family member E1)
- DBF4B (DBF4B-CDC7 kinase regulatory subunit)
- TICRR (TOPBP1 interacting checkpoint and replication regulator)
- TNRC18 (trinucleotide repeat containing 18)
- GTSF1 (gametocyte specific factor 1)
- CRLF3 (cytokine receptor like factor 3)
- ZNF70 (zinc finger protein 70)
- RBM14 (RNA binding motif protein 14)
- RHOXF2B (Rhox homeobox family member 2B)
- EBLN2 (endogenous Bornavirus like nucleoprotein 2)
- RBM15 (RNA binding motif protein 15)
- TEC (tec protein tyrosine kinase)
- SAGE1 (sarcoma antigen 1)
- MAVS (mitochondrial antiviral signaling protein)
- NOL9 (nucleolar protein 9)
- CT45A3 (cancer/testis antigen family 45 member A3)
- DHX34 (DExH-box helicase 34)
- ARL17B (ARF like GTPase 17B)
- CSAG1 (chondrosarcoma associated gene 1)
- ATXN2 (ataxin 2)
- KIF24 (kinesin family member 24)
- PRR20G (proline rich 20G)
- NOP58 (NOP58 ribonucleoprotein)
- URI1 (URI1 prefoldin like chaperone)
- SPDYE6 (speedy/RINGO cell cycle regulator family member E6)
- KMT2D (lysine methyltransferase 2D)
- TUT4 (terminal uridylyl transferase 4)
- TONSL (tonsoku like, DNA repair protein)
- ANKRD62 (ankyrin repeat domain 62)
- MAP4K2 (mitogen-activated protein kinase kinase kinase kinase 2)
- NPIPB5 (nuclear pore complex interacting protein family member B5)
- PRMT2IP (PRMT2 interacting protein)
- TAF3 (TATA-box binding protein associated factor 3)
- ZNF724 (zinc finger protein 724)
- ZMYM1 (zinc finger MYM-type containing 1)
- BRD4 (bromodomain containing 4)
- PLAGL2 (PLAG1 like zinc finger 2)
- NLRP2 (NLR family pyrin domain containing 2)
- SGO1 (shugoshin 1)
- VCX2 (variable charge X-linked 2)
- ARL17A (ARF like GTPase 17A)
- IGF2BP1 (insulin like growth factor 2 mRNA binding protein 1)
- CASP8 (caspase 8)
- ZNF8 (zinc finger protein 8)
- RBM26 (RNA binding motif protein 26)
- MAGEA12 (MAGE family member A12)
- NACC1 (nucleus accumbens associated 1)
- BOLL (boule RNA binding protein)
- KIF18B (kinesin family member 18B)
- RBM46 (RNA binding motif protein 46)
- ARID3B (AT-rich interaction domain 3B)
- BICRA (BRD4 interacting chromatin remodeling complex associated protein)
- SSX4B (SSX family member 4B)
- POU2F1 (POU class 2 homeobox 1)
- UBAP2 (ubiquitin associated protein 2)
- RHOXF2 (Rhox homeobox family member 2)
